microtubule
Drosophila melanogaster, FlyBase phenotype annotations (phenotypic class, or the anatomical structure affected)

Genes whose perturbation gives this phenotype (80):
- 14-3-3epsilon (14-3-3epsilon): 14-3-3ε<j2B10> PMID:12431373
- alphaTub67C (alpha-Tubulin at 67C): αTub67C<kav-21g> PMID:19622631
- alphaTub84B (alpha-Tubulin at 84B): αTub84B<K40A> (larval stage, conditional) PMID:30355484; αTub84B<K40A> (larval stage) PMID:29122984; αTub84B<K394R> (larval stage) PMID:35081332
- Ank2 (Ankyrin 2): Ank2<f02001> (third instar larval stage) PMID:22153373; Ank2<MB04517> (larval stage) PMID:25800091; Ank2<f02001> (larval stage) PMID:25800091; 4 more
- aPKC (atypical protein kinase C): aPKC<EX48> PMID:15157419; aPKC<k06403> (somatic clone) PMID:20388653
- ari-1 (ariadne 1): ari-1<A> (third instar larval stage) PMID:29689197; ari-1<B> (third instar larval stage) PMID:29689197
- Arp1 (Actin-related protein 1): Arp1<4D2> (oogenesis) PMID:29035202
- asl (asterless): asl<2> PMID:11245579
- Atat (alpha-tubulin acetylase): Atat<KO> (larval stage) PMID:30355484; Atat<KO> (larval stage, conditional) PMID:30355484
- aurA (aurora A): aurA<3> (maternal effect) PMID:11827981
- baz (bazooka): baz<X-82> PMID:20152826; baz<358-12> (germline clone) PMID:20430751
- betaTub60D (beta-Tubulin at 60D): βTub60D<Pin-1> (pupal stage) PMID:35111755
- betaTub85D (beta-Tubulin at 85D): βTub85D<Drv2> PMID:7705629; βTub85D<10g> PMID:7705629; βTub85D<4> PMID:7705629; 9 more
- bs (blistered): bs<03267> (embryonic stage) PMID:33112231
- Bsb (Blunt short bristle): Bsb<2> PMID:12070612
- bsd (back seat driver): bsd<1> (embryonic stage) PMID:35140224
- btv (beethoven): btv<1> (absent, adult stage) PMID:37808471
- btz (barentsz): btz<2> (oogenesis stage S9, germ-line clone) PMID:17275299
- capu (cappuccino): capu<2F> PMID:7590229; capu<2> PMID:7590229; capu<EE> PMID:7590229; 1 more
- Cby (Chibby): Cby<1> PMID:22508513; Cby<c.121delC> (spermatogenesis) PMID:38442096
- CG18190 (uncharacterized protein): EB-SUN<KO> (oogenesis) PMID:39475714
- CG4045 (uncharacterized protein): Mettl1<KO1> (spermatogenesis) PMID:39317727
- CG42699 (uncharacterized protein): Cep162<1> (spermatogenesis) PMID:38442096
- chb (chromosome bows): chb<2> PMID:20457764; chb<6> PMID:12538517
- Chc (Clathrin heavy chain): Chc<4> PMID:24718986
- Cp190 (Centrosomal protein 190kD): Cp190<ΔM.Ubi-p63E> PMID:14996941
- CycB (Cyclin B): CycB<+t10> (embryonic cycle 9, maternal effect) PMID:15772129
- DCP2 (Decapping protein 2): DCP2<del21> (germline clone) PMID:32007453
- Delta (delta): Delta<vi1> PMID:11252183; Delta<6B> PMID:11252183
- dia (diaphanous): dia<5> (embryonic stage, germline clone) PMID:10751177
- dila (dilatory): dila<1> (spermatogenesis) PMID:38442096
- Eb1 (Eb1): Eb1<04524> PMID:22764224
- Efa6 (Exchange factor for Arf 6): Efa6<KO1> (embryonic stage, progressive) PMID:31718774; Efa6<GX6w-> (embryonic stage, progressive) PMID:31718774
- fne (found in neurons): fne<KOZ40> PMID:33370772
- fog (folded gastrulation): fog<S4> (embryonic stage) PMID:35876688; fog<RA67> (embryonic stage) PMID:35876688
- foxo (forkhead box, sub-group O): foxo<21> PMID:22312004; foxo<Δ94> PMID:22312004; foxo<Δ2> PMID:22312004
- Fs(2)Ket (Female sterile (2) Ketel): Fs(2)Ket<1> (maternal effect) PMID:11102383; Fs(2)Ket<3> (maternal effect) PMID:11102383; Fs(2)Ket<4> (maternal effect) PMID:11102383; 1 more
- fsl: fsl<1> PMID:12654903
- futsch (futsch): futsch<olk1> PMID:15772149; futsch<K68> (larval stage) PMID:25800091
- gammaTub23C (gamma-Tubulin at 23C): γTub23C<A15-2> (larval stage, conditional) PMID:22733771
- GM130 (Golgi matrix protein 130 kD): GM130<Δ23> PMID:24835455
- grk (gurken): grk<2B6> PMID:9409682; grk<1> PMID:9409682
- hkb (huckebein): hkb<351> (embryonic stage) PMID:38275142
- iav (inactive): iav<hypoB-1> (third instar larval stage) PMID:25451193
- inferno: inferno<ts1> (embryonic stage, heat sensitive)
- kat-60L1 (katanin p60-like 1): kat-60L1<c01236> (pupal stage) PMID:19329489; kat-60L1<BE6> (third instar larval stage) PMID:31006649
- Kat60 (Katanin 60): Kat60<17A> PMID:24550114
- Kdm5 (Lysine demethylase 5): Kdm5<140> (third instar larval stage) PMID:33596422
- Khc (Kinesin heavy chain): Khc<KO.mutA> (third instar larval stage) PMID:27512046; Khc<27> (oogenesis stage S9, germ-line clone) PMID:17275299; Khc<23> PMID:16077093; 4 more
- kug (kugelei): kug<58D> PMID:26972006
- l(2)gl (lethal (2) giant larvae): l(2)gl<4> (germ-line clone) PMID:18094021
- Lis-1 (Lissencephaly-1): Lis-1<E415> PMID:10559989
- mael (maelstrom): mael<r15> PMID:9409682; mael<r20> PMID:9409682
- mago (mago nashi): mago<1> PMID:9210377; mago<1> PMID:9272960
- mio (missing oocyte): mio<2> PMID:21521741
- Miro (Mitochondrial Rho): Miro<B682> PMID:16055062
- Mks1 (Meckel syndrome, type 1): Mks1<Δ1> (adult stage) PMID:27577095
- N (Notch): N<l1N-ts1> PMID:11252183
- nudE (nudE): nudE<39A> (third instar larval stage) PMID:25908857
- Nup44A (Nucleoporin at 44A): Nup44A<Δ15> PMID:21521741
- osk (oskar): osk<unspecified> (oogenesis) PMID:33798537
- par-1 (par-1): par-1<k06821b> (posterior) PMID:10830165
- Patronin (patronin): Patronin<c9-c5> (larval stage, somatic clone) PMID:30920370; Patronin<EY05252> (somatic clone) PMID:27404359
- pav (pavarotti): pav<B200> PMID:12530961
- Pp4-19C (Protein phosphatase 19C): Pp4-19C<cmm> (embryonic stage, maternal effect) PMID:9570751
- ringer (ringmaker): ringer<915> (third instar larval stage) PMID:27422099
- RpS5b (Ribosomal protein S5b): RpS5b<CRISPR> (oogenesis) PMID:34495316; RpS5b<G5346> PMID:31551467
- shot (short stop): shot<SF20> (embryonic stage) PMID:28062848; shot<3> (somatic clone) PMID:27404359; shot<3> (embryonic stage) PMID:31718774; 7 more
- smog (smog): smog<null> (embryonic stage) PMID:35876688
- spas (spastin): spas<UAS.cSa> PMID:23751496; spas<5.75> PMID:21705760; spas<5.75> (larval stage) PMID:20154342
- spn-E (spindle E): spn-E<hls-03987> PMID:7590230
- swa (swallow): swa<VA11> PMID:24677508
- tacc (transforming acidic coiled-coil protein): tacc<1> PMID:10637228
- TBPH (TAR DNA-binding protein-43 homolog): TBPH<Δ142> (third instar larval stage) PMID:21412434; TBPH<Δ23> (third instar larval stage) PMID:21412434
- tral (trailer hitch): tral<1Δ1> PMID:19217894
- Tre1 (Trapped in endoderm 1): Tre1<attP> (adult stage) PMID:38096817
- unc-45 (uncoordinated 45): unc-45<4B4-10> (germline clone) PMID:34856125; unc-45<4F2-4> (germline clone) PMID:34856125; unc-45<6C3-11> (germline clone) PMID:34856125
- Vhl (von Hippel-Lindau): Vhl<1> (somatic clone) PMID:20388653
- vih (vihar): vih<ΔN-9> (oogenesis) PMID:34186008
- wrd (well-rounded): wrd<104> (larval stage) PMID:16957085
